Organism: Homo sapiens
Source: ChEA3 tissue library, innate immunity
Content: genes co-expressed with the factor in samples of this tissue

Co-expressed genes (300):
ARL10, PCYT1B, RFTN2, PTPRZ1, MAGI2, KLHL7, GABRB3, IFT81, CDH8, ST8SIA1, NFIB, WNK3, SCAI, GPC2, RBMS3, SLC4A8, XKR4, MYT1L, LRRC4C, GABRA2, CEP97, ERBB4, LSAMP, PREX2, HACE1,
FZD3, CLVS2, FAT3, PYGO1, SCN3B, CSRNP3, DCC, ABI2, DACH1, PSIP1, GPRASP3, RFX3, GJC1, MAGI1, SYT16, SCN3A, GPR173, GRID2, KIAA1549, PPP1R9A, NEGR1, NBEA, FRRS1L, SOX4, KIF1B,
CACNG8, GRIA4, THSD7A, SRGAP3, ADGRL3, KIAA1549L, TENM1, ASXL3, MAP2, MIR1915HG, ZNF532, ARHGEF9, ADGRB3, PAK3, SOX9, NFIA, UNC5D, FNBP1L, ZIC3, POU3F4, SOX11, SLC35F1, PNMA2, IFT38, MAGI3,
GRIA3, MYEF2, NOVA1, DCX, ZFHX4, AS3MT, PLCH1, CXXC4, ZNF608, PCNX4, C3orf70, CECR2, NLGN1, AFDN, ARK2C, RAB3C, CACNA2D1, CCDC177, CHL1, ROBO1, CDH6, TRIM2, LRP2, ROBO2, SEMA6A,
DDAH1, SHANK2, MTX3, TENM3, ADCY1, RELN, DPP10, MCF2L, RCN2, SERTAD4, ANK2, TMEM178B, POU3F2, ABAT, GRM5, KIF3A, RP11-382A20.3, TMEM106B, PGAP1, GRIN2B, CAMK4, FLRT3, LIPG, ST6GAL2, IGSF11,
CSMD2, ADCYAP1R1, ALDH7A1, LMX1B, PEG10, PIK3R3, ZNF606, VGLL3, CNTN1, MAPK10, FIGN, RIMS1, FER, LRATD1, LRP6, MMP16, FUT9, RP3-403A15.5, PTPRD, MPDZ, DLG2, NTRK2, PCLO, SCD5, MN1,
MCC, ZEB1, PCDH15, CBX5, TMEFF1, PARD3B, WNT3, NOS1AP, MEGF10, SAMD5, KIF5C, MAP6, TMEM47, GLI3, ANKRD50, AKAP6, RUFY3, EDNRB, RBFOX2, KLF12, LRRTM3, WNT7A, JAM2, PBX1, SCHIP1,
STOX2, TOX3, ATRX, DCLK2, FIBIN, BICD1, GPM6A, CNTN4, WDR17, MBOAT2, PTPRT, LRRN3, PEG3, GRIA1, NOVA2, PCDH7, MSI2, CADPS, ZFP14, SCRN1, LIFR, TET1, NEO1, SKIDA1, GAB1,
MAP1B, CXADR, SLC4A4, MAST1, MDGA2, FREM2, FAM171B, GPM6B, DOK6, GABRG3, PHYHIPL, QKI, KALRN, NCKAP5, KIAA1958, ADGRL2, RNF150, CTNND2, CCDC102B, MORN4, ZIC1, NUDT3, COL4A5, COL25A1, SNCAIP,
RGMA, AKT3, ATP1A2, AFAP1, FZD10, PCDH10, DCLK1, GREB1L, SCN2A, ZNF711, DAAM1, ST8SIA2, IL17RD, SLC7A14, EFNB2, CNTN2, CASK, TTC3, NOL4, DENND5B, KIT, LRP1B, ZNF354C, WASF3, LRCH2,
RUNX1T1, CNTNAP3B, ATCAY, NLGN3, KLHL23, NEUROG2, PTN, ADAM22, PCDHB10, IGFBPL1, PCDHB2, DAB1, LDLRAD4, NRG3, ELAVL2, PRKAA2, EML5, EBF2, RBFOX1, EPB41L4B, MYH10, ILDR2, LRRTM2, PDE3A, PPP2R2B,
BSN, NCKAP1, PFN2, PTPN21, ZNF677, FRAS1, MATR3, CDH2, ADD2, IFT172, MAP3K9, PLPPR4, SPHKAP, TSPAN6, NMNAT2, PCDHB5, SLC12A2, HECW1, MIR9-1HG, PLP1, ERC2, EPHA5, KLHDC8A, TENM2, TFAP2B

Transcription factor: SOX6 (SRY-box transcription factor 6)
